# nephronophthisis 20

Organism: Rattus norvegicus
Source: Alliance of Genome Resources disease annotations
Evidence codes: IEA electronic annotation

A nephronophthisis that has material basis in homozygous or compound heterozygous mutation in the MAPKBP1 gene on chromosome 15q15.

Associated genes (1):
- Mapkbp1 (mitogen activated protein kinase binding protein 1): implicated via orthology, IEA based on MAPKBP1 (Hsa)

Identifier: DOID:0111127
Synonyms: MAPKBP1-RELATED CONDITION; NPHP20
Parent terms: is a nephronophthisis
